TG(22:5(4Z,7Z,10Z,13Z,16Z)/18:4(6Z,9Z,12Z,15Z)/22:6(4Z,7Z,10Z,13Z,16Z,19Z))
Homo sapiens, Harmonizome dataset HMDB Metabolites of Enzymes

Link: http://www.hmdb.ca/metabolites/HMDB55107
Set type: metabolite
Association: protein-metabolite associations by manual literature curation
Measurement: association by literature curation

Genes (34):
APOA1 APOA4 APOA5 APOB APOC3 APOE CD36 CEL CES1 CETP CPT1A CPT1B CPT2 DGAT1 DGAT2 LIPA LIPC LIPE LIPF LIPG LPL MGLL MOGAT1 MOGAT2 MOGAT3
MTTP P4HB PLB1 PNLIP PNLIPRP1 PNLIPRP2 PNPLA3 PNPLA4 SLC27A1
